Transcription factor: HMX1 (H6 family homeobox 1)
Species: Homo sapiens
Database: ChEA3 tissue library, osteoblast
Content: genes co-expressed with the factor in samples of this tissue

Co-expressed genes (300):
JPH1, MYOG, LBX1, PAX7, XIRP2, XAGE1A, C6orf15, RP11-320N7.1, MYBPC1, AC006022.4, AF238380.8, FAM166AP1, FGF4, FIGLA, IL6RP1, MS4A13, OR7E83P, RP11-230C9.1, RP5-1100H13.3, RP5-831C21.1, SPIC, TRIM49D1, YY1P1, MEPE, CHRND,
LHX6, OR10R3P, MYH7, GATA5, GPR179, BPIFA1, TNNI1, MYF5, MYMK, IRS4, VGLL2, MYOD1, NCAPGP2, RP11-408E5.4, AC006548.26, AC073464.11, AP000362.1, CASP1P1, CH17-60O17.1, CH17-60O17.4, CTD-2272G21.1, CTD-2526L21.2, CTD-2587H24.4, CTD-2651B20.2, DUX4L10,
DUX4L11, DUX4L14, DUX4L15, ENSAP3, FAM8A3P, FGFR1OP2P1, GAGE12C, GAGE12D, GKN3P, HBZ, HMGB1P29, IGHV3-79, IGLV3-29, IGLV7-46, KRTAP8-2P, MAGEB2, MGAT2P1, MRPL50P1, MTCO2P4, MYCLP2, NCOR1P3, OR8S21P, PPP1R2P5, RP11-1149M3.2, RP11-130N24.2,
RP11-16F15.4, RP11-179A10.3, RP11-197B12.1, RP11-294C11.11, RP11-300I6.5, RP11-366M4.14, RP11-432M8.19, RP11-544M22.3, RP11-636N17.1, RP11-983G14.2, RP4-607J2.1, RPL7P3, RPP40P2, SSR1P2, TRBV12-2, TRIM43CP, UGT1A5, USP17L12, USP17L21, VDAC1P12, VN1R91P, CYP4F32P, UNCX, IGHV3-42, LA16C-349E11.1,
PPP1R26P3, RP1-66C13.4, RP11-294C11.3, TRIM51BP, SHD, WT1, RP6-24A23.6, RAPSN, BECN2, ELAVL2, RP1-302G2.5, ADGRA1, POU4F1, PRAME, F13A1, TAC3, SMYD1, ASB5, MSTN, NOP56P2, ACTC1, KCNH2, L1CAM, NPY5R, MYL1,
OR2W3, MYL2, GABRA3, ALPK3, KCNQ2, UTF1, NKX2-1, ARPP21, CDH15, FNDC5, AVPR2, CIR1P2, HOXB6, HOXB8, WNT3A, PAGE2, SOX8, MAGEB6, CHRNA1, MNX1, CDX2, PRRT4, BEND4, NGFR, GALNT13,
MYO18B, HOXB5, TNNT2, SFRP5, DUSP9, EPHA7, SGCA, SAGE1, UTS2R, CAMKV, KLHL41, NRAP, DUSP13B, SBK2, CAV3, TNFRSF13C, MYL11, DUX4L13, GH2, IGHVII-65-1, NKX2-4, GZMB, ACTA1, KLK8, CT45A10,
RP11-775A1.2, MMP9, RP11-723C11.2, SOX21, FOXD3, HS3ST5, FLT4, MPO, HOXB9, FITM1, BMP7, PRR35, HOXB3, SP9, MYO3A, CBFA2T3, MB, CKM, NNAT, MAGEA2, GATA4, MAPK15, NES, KLHL40, TCF15,
TNNC1, MYBPH, AMH, IGFBPL1, TRIM58, RBFOX1, MYCL, MAGEA1, ELMOD1, CHRNG, PAGE5, SFTA3, GATM, LRRC17, PITX3, HOOK1, HAND1, FAM163B, OLIG2, CHRNA4, MATK, VASH2, MGAT5B, ACTB, EN2,
PRF1, NKX3-2, RASGRF1, MYF6, ARHGAP4, PRDM13, MUSK, AC079987.2, RP13-26D14.2, TRGV2, FXYD6, TP73, FGFR4, RP11-551L14.8, MAGEA4, MEGF10, TNNT3, LHX1, COX6A2, RP1-85D24.1, FRMPD1, LAD1, DOK7, LTK, CRPP1,
RP11-641A6.8, NKAIN4, NUP210P1, RP11-169D4.4, RPL23AP28, QRFPR, SMPX, LIN28B, PDX1, CHRNB1, DLL1, GABRQ, TBX20, FOLR1, TMEM229A, FXYD6-FXYD2, NCAM1, IGKV1OR-2, CA2, KCNJ4, GBX1, RP11-415I12.2, OR4F4, ILF3, NKX1-2,
WNK2, GPC2, SCGB1C1, TRDV2, OR2T8, BHLHE23, CARD18, GRPEL2P3, IGHV7-81, IGLC3, OR2AT2P, OR7E163P, RP11-273P3.1, RP11-63E5.1, XIRP1, BSN, IGLV11-55, LYPD6, TRIM55, VSIG2, TIE1, ARL14EPL, HBB, COBL, PRPH
